ZNF613 (zinc finger protein 613)
Homo sapiens, ChEA3 tissue library, breast

Content: genes co-expressed with the factor in samples of this tissue

Co-expressed genes (300):
ZNF615, ZNF350, ZNF432, ZNF614, ACE2, MTND4P35, OR7E47P, ZNF468, C11orf52, CTD-2542C24.14, HOXC11, TIGD6, PXMP4, ELP4, NKAPD1, GGCT, ZNF616, MTCO1P42, CDH10, LSG1, SSX2, WDR53, FIRRM, ZNF547, ZNF525,
IPMK, PUS3, ZNF841, FRG2, VPS33A, SPATS2, VCX3B, SFR1, ZFP82, ZNF569, PIP, VCX3A, BP-2189O9.2, HMX1, ZNF816, ZNF80, MAGEC2, HOXC10, ZNF492, ZNF175, GTSF1, FAM111B, JKAMP, ZNF649, RP11-93O14.1,
GTF2E1, VCX, YAE1, SATB1, AC074141.3, CCDC160, RAMAC, SEC22A, SUOX, CCDC15, SPAG16, RP11-680E19.2, GGT1, GDNF, AC004019.10, WWC3, PGC, CTB-147C22.3, KAZALD1, PEX2, ALDH3B2, SLC35D4, TMEM45B, ISX, VCX2,
AOC1, CSAG2, PNRC2, ZNF836, MAPDA, POLR3GP1, TMEM138, MRE11, CANT1, IFT56, ZNF676, ACOXL, ZNF28, ZNF420, DNAJB13, PRKAG1, C19orf18, TMEM135, COMMD9, ING3, PLA2G4F, SMARCE1, FRG1FP, GAGE1, ZNHIT3,
COPB2, RP11-507F16.1, TRIM36, ASNSP3, FABP7, HMGB1P11, FUT2BP, ZNF736, GRAMD2A, EML5, NAA35, P2RY6, ZNF701, TMED2, TMEM106C, KIF27, FYTTD1, KRT223P, ZNF329, NWD1, DBR1, VSIG8, COQ10A, TCP10L2, LDLRAD1,
HSPA14, RPL26P3, SLC41A2, CH17-125A10.1, CEP63, RHOT1, ZNF415, CINP, STT3A, PEX13, TTC8, RP11-313J2.1, NKIRAS1, BKGD, ORMDL2, CFAP300, GXYLT1, ZNF763, YIPF1, ZNF702P, RP11-678L1.1, ZSCAN29, RFC4, WDR5B, VSIG10L,
ZNF138, SLITRK3, TIRAP, MOCS3, ZNF680, MPHOSPH6, SC5D, ARHGEF12, SLC2A5, EDRF1, SOWAHA, GIN1, IPO5P1, MED6, KBTBD6, SLIRP, GPR160, GAGE12J, RP3-406C18.2, TMCO1, TMBIM6, ABCC6P1, METTL6, AP5M1, IFTAP,
SMR3A, WDR76, RP11-462B18.1, MRPL48, ANKRD22, EI24, BMPR1A, SPTLC2, ZSCAN16, TOMM22, KIAA2012, MAGEA3, MS4A15, PIGX, RPP30, ZNF681, ZNF812P, INTS12, TMEM186, SLC22A24, DLG2, MRPL27, MCCC1, ZNF14, SON,
TFAM, RAD21L1, GAS2L1P2, CTD-2014N11.2, RP11-134F2.8, CTD-2576D5.3, LGI1, CEP70, MYORG, NPIPA5, RP11-401N16.2, FCF1P1, DNAI4, ZNF772, AK6, MPHOSPH10, ING2, GLB1, CCNE2, GOLGA2P9, MKRN3, ZNF394, ZNF727, CDH8, SUZ12,
NSL1, RHOXF2B, P2RX2, TEX13C, TEX29, USP46, GNPNAT1, IGKV1-13, ARID3C, SLC41A1, STX8, CHEK1, ZNF639, RPL7P46, PDXDC1, TRAPPC4, CFAP53, ANKRD49, NFYB, GAPDHP15, LMLN, PDRG1, MRPL47, NABP2, TMEM267,
OR55B1P, LOC440461, WFDC1, IFT81, OR4K1, NUDT4, GOLGA6L7, C16orf46, GALK2, DNAJC14, ANO5, C12orf43, HMGB1P24, DHRS7B, CTD-2576D5.2, DCUN1D1, FUNDC1, POU3F4, BRCC3, SV2C, CT45A3, ALG9, LGALS9DP, AC130360.7, ZNF257,
NBPF8, RP11-673E1.3, RPL31P58, SNRPFP2, NLGN4X, MRPL2, TRPV6, MARVELD2, MFN1, CTD-2561J22.2, VPS41, RPLP0P2, MRPS31, SENP1, SMAGP, LIN54, POLR3A, RPS6P12, ZNF480, SAXO2, MRPS22, SLC30A9, MRPL30, FPGT, RP11-622C24.1
